Organism: Homo sapiens
Source: Enrichr library Rummagene signatures
Set type: gene sets mined from supplementary tables of open-access papers
Resource: https://rummagene.com/

Labelled up (24):
ACOT1, ACOT2, ADCY1, ATG101, BNIP3, C5AR1, CACNB3, CEBPA, ENDOG, ENO2, HES6, HSD17B2, HYAL3, IL33R, ITPKA, MLXIPL, MMP3, MT1X, MT2A, NDUFA13, PTPN6, SIK1, SLC24A4, VIM

Set: PMC9911794-LSA-2022-01702 TableS4.xlsx-DSS GA10ugmlvsDSS Up KEGGenrich-geneID
Study: PMC9911794
